Sad1-Kms1 LINC complex
Schizosaccharomyces pombe, Gene Ontology annotations

A LINC complex implicated in the connection of DNA double strand breaks to the cytoskeleton during DNA double-strand break repair.

Identifier: GO:1990612
Parent terms: is a meiotic nuclear membrane microtubule tethering complex
Aspect: cellular component
Evidence codes: EXP inferred from experiment

Genes annotated directly (2):
- sad1 (protein Sad1): part of, EXP PMID:24943839
- kms1 (protein Kms1): part of, EXP PMID:24943839
